METTL18 (Homo sapiens): relations recorded in MSigDB transcription factor motif sets

METTL18 has its expression controlled by FOXA1; FOXF2; FOXO4; SRY.